Organism: Homo sapiens
Source: Harmonizome dataset GeneRIF Biological Term Annotations
Set type: biological term
Association: gene-biological term associations from literature-supported statements describing functions of genes
Measurement: association by literature curation

Genes (10):
FGF23 FLT3 IKBKG IL1B MMP1 NFKB1 NFKB2 RELB TRAF3 TRAF6

Set: tio
